hemorrhagic disease
Mus musculus, Alliance of Genome Resources disease annotations

Spontaneous or near spontaneous bleeding caused by a defect in clotting mechanisms (BLOOD COAGULATION DISORDERS) or another abnormality causing a structural flaw in the blood vessels (HEMOSTATIC DISORDERS).

Identifier: DOID:2213
Synonyms: ABNORMAL BLEEDING; hemorrhagic diatheses; hemorrhagic diathesis; hemorrhagic disorder; hemorrhagic disorders
Parent terms: is a blood coagulation disease
Child terms with annotated genes: alpha-2-plasmin inhibitor deficiency (1); disseminated intravascular coagulation (16); vitamin K deficiency bleeding (4); factor VIII deficiency (19); hemophilia B (2); factor XIII deficiency (3); factor VII deficiency (1); factor V deficiency (4); blood platelet disease (171); factor X deficiency (1); factor XI deficiency (1); factor XII deficiency (1); prothrombin deficiency (2); congenital afibrinogenemia (3); purpura (44); vascular hemostatic disease (195); Wiskott-Aldrich syndrome (4)
Further genes annotated only to more specific terms: 358
Evidence codes: IEA electronic annotation

Associated genes (1):
- Serpine1 (serine (or cysteine) peptidase inhibitor, clade E, member 1): implicated via orthology, IEA based on SERPINE1 (Hsa)
